calmodulin binding
Danio rerio, Gene Ontology annotations

Binding to calmodulin, a calcium-binding protein with many roles, both in the calcium-bound and calcium-free states.

Identifier: GO:0005516
Parent terms: is a protein binding
Aspect: molecular function
Evidence codes: IBA biological aspect of ancestor; IDA direct assay; IEA electronic annotation

Genes annotated directly (2):
- epb41b (erythrocyte membrane protein band 4.1b): enables, IDA PMID:17569566
- stra6 (signaling receptor and transporter of retinol STRA6): enables, IDA PMID:27563101

Genes annotated directly: enables, IEA (28):
akap12a akap12b cald1a camk2a camk2g2 camsap1a camsap1b camsap2a camsap2b camsap3 eef2k gap43 kcnn1a kcnn1b kcnn2 lsp1a lsp1b map6a map6b map6d1 marcksl1a marcksl1b nos1 phka1b phka2
phkb phkg1b rrad

Genes annotated directly: enables, IBA (14):
- aspm (assembly factor for spindle microtubules)
- camk1a (calcium/calmodulin dependent protein kinase Ia)
- camk1gb (calcium/calmodulin dependent protein kinase IGb)
- camkvb (CaM kinase like vesicle associated b)
- enkur (enkurin, TRPC channel interacting protein)
- iqgap2 (IQ motif containing GTPase activating protein 2)
- pcp4b (Purkinje cell protein 4b)
- plcb3 (phospholipase C, beta 3 (phosphatidylinositol-specific))
- pnck (pregnancy up-regulated nonubiquitous CaM kinase)
- ppp3ca (protein phosphatase 3, catalytic subunit, alpha isozyme)
- ppp3cb (protein phosphatase 3, catalytic subunit, beta isozyme)
- ppp3cca (protein phosphatase 3, catalytic subunit, gamma isozyme, a)
- ppp3ccb (protein phosphatase 3, catalytic subunit, gamma isozyme, b)
- si:ch73-60h1.1 (si:ch73-60h1.1)

Genes annotated directly: enables, IEA; IBA (7):
camk2g1 camk2d1 camk2d2 camk2b2 camk2b1 kcnn4 kcnn3
